Gene set: LINC00992
Species: Homo sapiens
Database: Enrichr library lncHUB lncRNA Co-Expression
Set type: genes whose expression correlates most with the named gene across public RNA-seq samples
Resource: https://amp.pharm.mssm.edu/lnchub/

Genes (100):
- ABCC4 (ATP binding cassette subfamily C member 4 (PEL blood group))
- ACTL10 (actin like 10)
- AP1M2 (adaptor related protein complex 1 subunit mu 2)
- ARFIP2 (ARF interacting protein 2)
- C19orf48P (chromosome 19 open reading frame 48, pseudogene)
- C2orf15 (chromosome 2 open reading frame 15)
- C9orf152 (chromosome 9 open reading frame 152)
- CANT1 (calcium activated nucleotidase 1)
- CDH1 (cadherin 1)
- CHMP4C (charged multivesicular body protein 4C)
- CHRNA2 (cholinergic receptor nicotinic alpha 2 subunit)
- CLDN7 (claudin 7)
- COX16 (cytochrome c oxidase assembly factor COX16)
- CPNE4 (copine 4)
- CRB3 (crumbs cell polarity complex component 3)
- CREB3L4 (cAMP responsive element binding protein 3 like 4)
- DUS1L (dihydrouridine synthase 1 like)
- ELMO3 (engulfment and cell motility 3)
- EPB41L4B (erythrocyte membrane protein band 4.1 like 4B)
- EPCAM (epithelial cell adhesion molecule)
- ERGIC1 (endoplasmic reticulum-golgi intermediate compartment 1)
- FAAH (fatty acid amide hydrolase)
- FAM174B (family with sequence similarity 174 member B)
- GLB1L2 (galactosidase beta 1 like 2)
- GOLM1 (golgi membrane protein 1)
- GPR160 (G protein-coupled receptor 160)
- GRHL2 (grainyhead like transcription factor 2)
- GSTO2 (glutathione S-transferase omega 2)
- H2AJ (H2A.J histone)
- HDDC3 (HD domain containing 3)
- HEBP2 (heme binding protein 2)
- HID1 (HID1 domain containing)
- HOMER2 (homer scaffold protein 2)
- HOXB13 (homeobox B13)
- ICA1 (islet cell autoantigen 1)
- ILDR1 (immunoglobulin like domain containing receptor 1)
- KLK3 (kallikrein related peptidase 3)
- KLK4 (kallikrein related peptidase 4)
- LENG9 (leukocyte receptor cluster member 9)
- LRRC26 (leucine rich repeat containing 26)
- MARVELD2 (MARVEL domain containing 2)
- MARVELD3 (MARVEL domain containing 3)
- MTARC1 (mitochondrial amidoxime reducing component 1)
- NAAA (N-acylethanolamine acid amidase)
- NANS (N-acetylneuraminate synthase)
- NKX3-1 (NK3 homeobox 1)
- OR51E2 (olfactory receptor family 51 subfamily E member 2)
- OVOL2 (ovo like zinc finger 2)
- PABPC1L2A (poly(A) binding protein cytoplasmic 1 like 2A)
- PABPC1L2B (poly(A) binding protein cytoplasmic 1 like 2B)
- PDE9A (phosphodiesterase 9A)
- PEX7 (peroxisomal biogenesis factor 7)
- PHOSPHO2 (phosphatase, orphan 2)
- PLPP6 (phospholipid phosphatase 6)
- PM20D2 (peptidase M20 domain containing 2)
- PPA2 (inorganic pyrophosphatase 2)
- PPM1H (protein phosphatase, Mg2+/Mn2+ dependent 1H)
- PRAC1 (PRAC1 small nuclear protein)
- PRAC2 (PRAC2 small nuclear protein)
- PRR15L (proline rich 15 like)
- PRRG2 (proline rich and Gla domain 2)
- PTRHD1 (peptidyl-tRNA hydrolase domain containing 1)
- PYM1 (PYM1 exon junction complex associated factor)
- RAB3B (RAB3B, member RAS oncogene family)
- RABEP2 (rabaptin, RAB GTPase binding effector protein 2)
- RPL13A (ribosomal protein L13a)
- RPL18 (ribosomal protein L18)
- RPL7A (ribosomal protein L7a)
- RPS14 (ribosomal protein S14)
- RWDD2A (RWD domain containing 2A)
- SAMD13 (sterile alpha motif domain containing 13)
- SH3RF1 (SH3 domain containing ring finger 1)
- SLC37A1 (solute carrier family 37 member 1)
- SLC44A4 (solute carrier family 44 member 4)
- SMCO4 (single-pass membrane protein with coiled-coil domains 4)
- SMIM31 (small integral membrane protein 31)
- SORD (sorbitol dehydrogenase)
- SPDEF (SAM pointed domain containing ETS transcription factor)
- STAP2 (signal transducing adaptor family member 2)
- STEAP1 (STEAP family member 1)
- STX19 (syntaxin 19)
- STYK1 (STY kinase 1)
- SYNE4 (spectrin repeat containing nuclear envelope family member 4)
- SYNGR2 (synaptogyrin 2)
- SYNJ2BP-COX16 (SYNJ2BP-COX16 readthrough)
- TMC4 (transmembrane channel like 4)
- TMED3 (transmembrane p24 trafficking protein 3)
- TMEM141 (transmembrane protein 141)
- TMPRSS2 (transmembrane serine protease 2)
- TRIM36 (tripartite motif containing 36)
- TRIM68 (tripartite motif containing 68)
- TRPM4 (transient receptor potential cation channel subfamily M member 4)
- TRPV6 (transient receptor potential cation channel subfamily V member 6)
- TSPAN1 (tetraspanin 1)
- TSTD1 (thiosulfate sulfurtransferase like domain containing 1)
- ZNF350 (zinc finger protein 350)
- ZNF511 (zinc finger protein 511)
- ZNF613 (zinc finger protein 613)
- ZNF615 (zinc finger protein 615)
- ZNF761 (zinc finger protein 761)
